Organism: Homo sapiens
Source: Harmonizome dataset Pathway Commons Protein-Protein Interactions
Set type: interacting protein
Association: protein-protein associations from low-throughput or high-throughput protein-protein interaction data
Measurement: association by data aggregation

Genes (17):
- UBC (ubiquitin C)
- YWHAG (tyrosine 3-monooxygenase/tryptophan 5-monooxygenase activation protein gamma)
- SQSTM1 (sequestosome 1)
- CDK6 (cyclin dependent kinase 6)
- STX7 (syntaxin 7)
- MAP1LC3A (microtubule associated protein 1 light chain 3 alpha)
- YWHAZ (tyrosine 3-monooxygenase/tryptophan 5-monooxygenase activation protein zeta)
- IPO13 (importin 13)
- ILK (integrin linked kinase)
- FLNA (filamin A)
- VPS18 (VPS18 core subunit of CORVET and HOPS complexes)
- HSPA8 (heat shock protein family A (Hsp70) member 8)
- BAG3 (BAG cochaperone 3)
- FLNC (filamin C)
- ACTN2 (actinin alpha 2)
- WNK1 (WNK lysine deficient protein kinase 1)
- ATG16L1 (autophagy related 16 like 1)

Set: SYNPO2
synaptopodin 2.  (NCBI Entrez Gene Database, 171024)
Link: http://www.ncbi.nlm.nih.gov/gene/171024
